Organism: Homo sapiens
Source: miEAA, GO Annotations indirect mature

microRNAs (496):
hsa-let-7e-5p, hsa-miR-1-3p, hsa-miR-103a-3p, hsa-miR-106b-3p, hsa-miR-10a-5p, hsa-miR-10b-5p, hsa-miR-1207-5p, hsa-miR-1224-3p, hsa-miR-1224-5p, hsa-miR-1226-5p, hsa-miR-1228-3p, hsa-miR-1231, hsa-miR-124-3p, hsa-miR-1245a, hsa-miR-1245b-5p, hsa-miR-1247-3p, hsa-miR-125a-3p, hsa-miR-1260a, hsa-miR-1260b, hsa-miR-1268a, hsa-miR-1268b, hsa-miR-1270, hsa-miR-1277-5p, hsa-miR-1284, hsa-miR-1285-3p,
hsa-miR-1292-3p, hsa-miR-1304-5p, hsa-miR-1305, hsa-miR-1323, hsa-miR-1324, hsa-miR-133a-3p, hsa-miR-1343-5p, hsa-miR-136-5p, hsa-miR-138-2-3p, hsa-miR-140-3p, hsa-miR-141-5p, hsa-miR-142-5p, hsa-miR-146a-3p, hsa-miR-147a, hsa-miR-148a-5p, hsa-miR-150-5p, hsa-miR-15b-3p, hsa-miR-16-5p, hsa-miR-181a-5p, hsa-miR-181b-5p, hsa-miR-181c-5p, hsa-miR-181d-5p, hsa-miR-1825, hsa-miR-1827, hsa-miR-183-5p,
hsa-miR-185-3p, hsa-miR-185-5p, hsa-miR-186-3p, hsa-miR-188-3p, hsa-miR-188-5p, hsa-miR-18a-3p, hsa-miR-18b-3p, hsa-miR-190a-3p, hsa-miR-1910-3p, hsa-miR-1914-5p, hsa-miR-192-3p, hsa-miR-192-5p, hsa-miR-193b-5p, hsa-miR-196a-3p, hsa-miR-196a-5p, hsa-miR-197-3p, hsa-miR-199a-5p, hsa-miR-199b-5p, hsa-miR-202-5p, hsa-miR-203a-5p, hsa-miR-204-5p, hsa-miR-205-3p, hsa-miR-208a-3p, hsa-miR-208b-3p, hsa-miR-20b-3p,
hsa-miR-21-5p, hsa-miR-210-5p, hsa-miR-211-5p, hsa-miR-2110, hsa-miR-2114-5p, hsa-miR-212-5p, hsa-miR-215-5p, hsa-miR-218-5p, hsa-miR-221-5p, hsa-miR-223-3p, hsa-miR-2355-5p, hsa-miR-2467-5p, hsa-miR-25-5p, hsa-miR-26b-5p, hsa-miR-27b-5p, hsa-miR-298, hsa-miR-29a-3p, hsa-miR-29a-5p, hsa-miR-30a-3p, hsa-miR-30c-5p, hsa-miR-30d-3p, hsa-miR-30e-3p, hsa-miR-3127-3p, hsa-miR-3127-5p, hsa-miR-3128,
hsa-miR-3135a, hsa-miR-3136-5p, hsa-miR-3142, hsa-miR-3147, hsa-miR-3148, hsa-miR-3150a-3p, hsa-miR-3150b-3p, hsa-miR-3157-5p, hsa-miR-3161, hsa-miR-3162-3p, hsa-miR-3166, hsa-miR-3170, hsa-miR-3175, hsa-miR-3186-3p, hsa-miR-3187-5p, hsa-miR-3188, hsa-miR-3194-5p, hsa-miR-32-5p, hsa-miR-324-3p, hsa-miR-329-3p, hsa-miR-335-3p, hsa-miR-335-5p, hsa-miR-337-3p, hsa-miR-339-5p, hsa-miR-33a-3p,
hsa-miR-340-5p, hsa-miR-346, hsa-miR-34a-5p, hsa-miR-34c-5p, hsa-miR-3529-5p, hsa-miR-3606-3p, hsa-miR-3606-5p, hsa-miR-3612, hsa-miR-3613-3p, hsa-miR-3616-3p, hsa-miR-362-3p, hsa-miR-3622a-5p, hsa-miR-3622b-5p, hsa-miR-3664-3p, hsa-miR-3665, hsa-miR-3671, hsa-miR-3674, hsa-miR-3675-3p, hsa-miR-370-3p, hsa-miR-371a-5p, hsa-miR-371b-5p, hsa-miR-372-5p, hsa-miR-373-5p, hsa-miR-377-3p, hsa-miR-377-5p,
hsa-miR-379-5p, hsa-miR-382-5p, hsa-miR-3911, hsa-miR-3914, hsa-miR-3915, hsa-miR-3918, hsa-miR-3922-5p, hsa-miR-3924, hsa-miR-3934-5p, hsa-miR-3937, hsa-miR-3938, hsa-miR-3941, hsa-miR-3960, hsa-miR-3975, hsa-miR-3977, hsa-miR-3978, hsa-miR-410-3p, hsa-miR-412-3p, hsa-miR-421, hsa-miR-423-3p, hsa-miR-423-5p, hsa-miR-4252, hsa-miR-4256, hsa-miR-4257, hsa-miR-4262,
hsa-miR-4263, hsa-miR-4270, hsa-miR-4282, hsa-miR-4283, hsa-miR-4286, hsa-miR-4288, hsa-miR-4290, hsa-miR-4300, hsa-miR-4302, hsa-miR-4307, hsa-miR-4310, hsa-miR-4316, hsa-miR-4421, hsa-miR-4423-3p, hsa-miR-4425, hsa-miR-4426, hsa-miR-4433a-3p, hsa-miR-4436b-3p, hsa-miR-4438, hsa-miR-4439, hsa-miR-4441, hsa-miR-4446-5p, hsa-miR-4451, hsa-miR-4464, hsa-miR-4474-5p,
hsa-miR-4485-5p, hsa-miR-4487, hsa-miR-4489, hsa-miR-4490, hsa-miR-4492, hsa-miR-4498, hsa-miR-449a, hsa-miR-449b-5p, hsa-miR-4504, hsa-miR-4505, hsa-miR-4508, hsa-miR-4509, hsa-miR-450a-2-3p, hsa-miR-4511, hsa-miR-452-3p, hsa-miR-4524b-3p, hsa-miR-455-3p, hsa-miR-455-5p, hsa-miR-4632-5p, hsa-miR-4642, hsa-miR-4647, hsa-miR-4649-3p, hsa-miR-4650-3p, hsa-miR-4662b, hsa-miR-4666a-5p,
hsa-miR-4668-3p, hsa-miR-4668-5p, hsa-miR-4672, hsa-miR-4683, hsa-miR-4687-3p, hsa-miR-4689, hsa-miR-4691-3p, hsa-miR-4695-3p, hsa-miR-4695-5p, hsa-miR-4699-3p, hsa-miR-4706, hsa-miR-4709-5p, hsa-miR-4710, hsa-miR-4720-5p, hsa-miR-4721, hsa-miR-4722-5p, hsa-miR-4731-3p, hsa-miR-4731-5p, hsa-miR-4732-5p, hsa-miR-4733-5p, hsa-miR-4734, hsa-miR-4744, hsa-miR-4747-3p, hsa-miR-4748, hsa-miR-4749-5p,
hsa-miR-4755-5p, hsa-miR-4762-5p, hsa-miR-4763-3p, hsa-miR-4766-5p, hsa-miR-4767, hsa-miR-4768-3p, hsa-miR-4774-5p, hsa-miR-4775, hsa-miR-4777-5p, hsa-miR-4780, hsa-miR-4783-5p, hsa-miR-4784, hsa-miR-4789-5p, hsa-miR-4793-3p, hsa-miR-4797-5p, hsa-miR-4799-3p, hsa-miR-4799-5p, hsa-miR-4801, hsa-miR-485-5p, hsa-miR-488-5p, hsa-miR-494-3p, hsa-miR-495-5p, hsa-miR-499a-3p, hsa-miR-499b-3p, hsa-miR-5000-5p,
hsa-miR-5001-5p, hsa-miR-5002-3p, hsa-miR-5006-3p, hsa-miR-5008-5p, hsa-miR-500a-5p, hsa-miR-501-5p, hsa-miR-5011-5p, hsa-miR-507, hsa-miR-508-5p, hsa-miR-5087, hsa-miR-5088-5p, hsa-miR-5092, hsa-miR-510-3p, hsa-miR-510-5p, hsa-miR-512-3p, hsa-miR-513a-3p, hsa-miR-513c-3p, hsa-miR-515-5p, hsa-miR-5189-5p, hsa-miR-518b, hsa-miR-518d-5p, hsa-miR-518e-5p, hsa-miR-518f-5p, hsa-miR-5197-5p, hsa-miR-519a-5p,
hsa-miR-519b-5p, hsa-miR-519c-5p, hsa-miR-519d-5p, hsa-miR-519e-5p, hsa-miR-520c-5p, hsa-miR-522-5p, hsa-miR-523-5p, hsa-miR-526a-5p, hsa-miR-532-3p, hsa-miR-541-3p, hsa-miR-542-3p, hsa-miR-548aa, hsa-miR-548ap-3p, hsa-miR-548as-3p, hsa-miR-548at-3p, hsa-miR-548au-3p, hsa-miR-548ay-3p, hsa-miR-548c-3p, hsa-miR-548o-3p, hsa-miR-548t-3p, hsa-miR-548u, hsa-miR-556-5p, hsa-miR-557, hsa-miR-5580-3p, hsa-miR-5582-5p,
hsa-miR-5586-3p, hsa-miR-5587-3p, hsa-miR-5588-3p, hsa-miR-5588-5p, hsa-miR-5590-3p, hsa-miR-5591-5p, hsa-miR-561-5p, hsa-miR-5690, hsa-miR-5693, hsa-miR-5695, hsa-miR-5699-3p, hsa-miR-5699-5p, hsa-miR-5739, hsa-miR-574-5p, hsa-miR-576-5p, hsa-miR-5787, hsa-miR-590-3p, hsa-miR-593-5p, hsa-miR-599, hsa-miR-605-5p, hsa-miR-607, hsa-miR-6072, hsa-miR-6083, hsa-miR-6086, hsa-miR-6089,
hsa-miR-612, hsa-miR-6124, hsa-miR-6132, hsa-miR-616-5p, hsa-miR-619-5p, hsa-miR-620, hsa-miR-623, hsa-miR-627-3p, hsa-miR-632, hsa-miR-640, hsa-miR-642a-3p, hsa-miR-642a-5p, hsa-miR-642b-3p, hsa-miR-642b-5p, hsa-miR-644a, hsa-miR-647, hsa-miR-6499-3p, hsa-miR-6499-5p, hsa-miR-650, hsa-miR-6501-5p, hsa-miR-6508-5p, hsa-miR-6511a-5p, hsa-miR-6512-3p, hsa-miR-6516-3p, hsa-miR-6516-5p,
hsa-miR-657, hsa-miR-658, hsa-miR-661, hsa-miR-665, hsa-miR-6715a-3p, hsa-miR-6720-3p, hsa-miR-6720-5p, hsa-miR-6721-5p, hsa-miR-6726-5p, hsa-miR-6734-3p, hsa-miR-6735-5p, hsa-miR-6746-5p, hsa-miR-6747-3p, hsa-miR-6749-3p, hsa-miR-6752-3p, hsa-miR-6753-3p, hsa-miR-6754-3p, hsa-miR-6754-5p, hsa-miR-6756-3p, hsa-miR-6763-5p, hsa-miR-6768-5p, hsa-miR-6769a-3p, hsa-miR-6771-5p, hsa-miR-6776-3p, hsa-miR-6778-3p,
hsa-miR-6778-5p, hsa-miR-6780b-3p, hsa-miR-6787-3p, hsa-miR-6791-3p, hsa-miR-6791-5p, hsa-miR-6793-3p, hsa-miR-6801-3p, hsa-miR-6801-5p, hsa-miR-6806-5p, hsa-miR-6807-5p, hsa-miR-6808-5p, hsa-miR-6810-3p, hsa-miR-6810-5p, hsa-miR-6814-5p, hsa-miR-6815-3p, hsa-miR-6819-3p, hsa-miR-6822-3p, hsa-miR-6825-5p, hsa-miR-6828-3p, hsa-miR-6828-5p, hsa-miR-6829-3p, hsa-miR-6830-5p, hsa-miR-6832-5p, hsa-miR-6836-3p, hsa-miR-6836-5p,
hsa-miR-6837-3p, hsa-miR-6840-5p, hsa-miR-6841-5p, hsa-miR-6842-3p, hsa-miR-6844, hsa-miR-6847-5p, hsa-miR-6849-3p, hsa-miR-6851-3p, hsa-miR-6855-5p, hsa-miR-6857-5p, hsa-miR-6858-5p, hsa-miR-6860, hsa-miR-6866-3p, hsa-miR-6867-5p, hsa-miR-6868-5p, hsa-miR-6877-3p, hsa-miR-6879-5p, hsa-miR-6883-3p, hsa-miR-6884-5p, hsa-miR-6885-3p, hsa-miR-6886-3p, hsa-miR-6888-5p, hsa-miR-6889-3p, hsa-miR-6890-5p, hsa-miR-6891-3p,
hsa-miR-6893-3p, hsa-miR-6893-5p, hsa-miR-7106-3p, hsa-miR-7106-5p, hsa-miR-7107-3p, hsa-miR-7113-3p, hsa-miR-7151-3p, hsa-miR-7157-5p, hsa-miR-7161-5p, hsa-miR-744-5p, hsa-miR-759, hsa-miR-760, hsa-miR-762, hsa-miR-764, hsa-miR-766-3p, hsa-miR-767-3p, hsa-miR-7703, hsa-miR-7843-5p, hsa-miR-7974, hsa-miR-7977, hsa-miR-8057, hsa-miR-8062, hsa-miR-8064, hsa-miR-8067, hsa-miR-8068,
hsa-miR-8072, hsa-miR-8073, hsa-miR-8075, hsa-miR-8079, hsa-miR-8485, hsa-miR-873-5p, hsa-miR-874-5p, hsa-miR-892b, hsa-miR-920, hsa-miR-921, hsa-miR-92a-3p, hsa-miR-92b-3p, hsa-miR-93-3p, hsa-miR-933, hsa-miR-935, hsa-miR-938, hsa-miR-939-3p, hsa-miR-939-5p, hsa-miR-940, hsa-miR-943, hsa-miR-944

microRNA set: calcium ion import across plasma membrane (GO:0098703)
